Organism: Bos taurus
Source: Gene Ontology annotations
Aspect: biological process
Evidence codes: IBA biological aspect of ancestor; IEA electronic annotation; ISS sequence or structural similarity

Genes annotated directly (2):
- TGFB2 (transforming growth factor beta 2): acts upstream of, ISS
- UPK2 (uroplakin 2): involved in, IBA; IEA

Genes annotated directly: involved in, IBA (21):
CDH23, FAT4, GATA6, KRT12, KRT13, KRT17, KRT19, KRT20, KRT23, KRT24, KRT25, KRT26, KRT27, KRT28, KRT35, KRT36, KRT37, KRT39, KRT40, KRT42, KRT9

Genes annotated directly: involved in, IEA (17):
ACADVL, ACTL8, CPT1A, EPHA2, FN3K, GSTK1, HNRNPH3, NRBP1, PCNA, PGK1, PIH1D1, PTER, SLC9A2, ST14, TAGLN, TPP1, UPK3A

Genes annotated directly: involved in, ISS (4):
UPK1A, KRT5, TCF21, PPARG

Further genes annotated to more specific terms (191):
A0A3Q1MI16, A0AAA9THS2, ABCA12, ACER1, ACTA2, ACVRL1, AMOTL2, ANXA1, ARX, ASAH1, ATF4, BFSP1, BMP4, BMP5, BMP6, BMPR2, CASP3, CBFA2T2, CD34, CDC42, CDH2, CDH5, CDX2, CEP63, CERS3,
CHRD, CLDN3, CLIC4, COL18A1, CSTA, CTNNB1, CUL3, DEUP1, DLL1, DMRT1, DSP, DSPP, E2F7, E2F8, EDN1, EDNRA, ENAM, ERCC2, ERCC3, F11R, F2RL1, FOXB1, FOXJ1, FOXL2, FSTL1,
FZD7, GATA3, GJA1, GREM1, GRHL2, GRXCR1, HDAC1, HPSE, ID2, IL17A, IL6ST, INSM1, IRF6, JAG1, KCNMA1, KCNQ1, KCTD10, KDF1, KDM6B, KRT1, KRT10, KRT14, KRT2, KRT3, KRT7,
KRT71, KRT72, KRT73, KRT74, KRT75, KRT77, KRT78, KRT79, KRT80, KRT81, KRT83, KRT84, KRT86, LATS1, LOC100336907, LOC507184, LOC618359, LOC787600, LUZP1, MAF, MCIDAS, MED1, MEF2C, MESP1, MET,
MIR541, MNX1, MSN, MTSS1, MYO3B, MYO6, MYO9A, NEUROD1, NEUROG3, NF2, NFIB, NFKBIZ, NHERF1, NOTCH1, NOTCH2, NPHS1, NPPC, NTF4, OVOL1, PAFAH1B1, PAX4, PAX6, PCK1, PCK2, PDE2A,
PDPK1, PDX1, PECAM1, PERCC1, PITX3, PKP1, PLA2G16, PLK4, PLS1, PNPLA1, POU2F3, PPP1R16B, PPP3CA, PROM1, PROX1, PROX2, PTK6, PTPRO, RAB13, RAB25, RAP1A, RAP1B, RAP2C, RAPGEF2, RFX6,
RHBDF2, RHOA, RILPL1, RILPL2, ROS1, SALL1, SCEL, SCRIB, SCX, SH3BP1, SIPA1L3, SIX2, SIX3, SLC39A2, SLC44A4, SLC4A7, SMAD2, SMO, SOD1, SPINK5, SRC, STX2, SYNE4, TDRD7, TGFB1,
TGM1, TGM3, TJP2, TJP3, TMEM132E, TMEM79, TMOD1, TPRN, USH2A, VSIG1, WHRN, WNT16, WNT5A, YAP1, ZDHHC7, ZNF703

GO term: epithelial cell differentiation
The process in which a relatively unspecialized cell acquires specialized features of an epithelial cell, any of the cells making up an epithelium.
Identifier: GO:0030855
Parent terms: is a cell differentiation; part of epithelium development
Child terms with annotated genes: epithelial cell development (58); columnar/cuboidal epithelial cell differentiation (22); epidermal cell differentiation (71); polarized epithelial cell differentiation (9); epithelial cell differentiation involved in kidney development (17); enteroendocrine cell differentiation (17); endothelial cell differentiation (30); Sertoli cell differentiation (4); granulosa cell differentiation (2); mesenchymal to epithelial transition (7); lung epithelial cell differentiation (2); mammary gland epithelial cell differentiation (5); lens fiber cell differentiation (12); hepatocyte differentiation (6); epithelial cell fate commitment (3)
